axis elongation involved in somitogenesis (GO:0090245)
Mus musculus, miEAA, GO Annotations indirect mature

microRNAs (6):
mmu-miR-15a-5p mmu-miR-16-5p mmu-miR-183-5p mmu-miR-19a-3p mmu-miR-27a-3p mmu-miR-30e-5p
